Organism: Danio rerio
Source: FishEnrichr library GO Biological Process 2018
Set type: genes annotated to a Gene Ontology biological process

Genes (41):
- arvcfa (ARVCF delta catenin family member a)
- arvcfb (ARVCF delta catenin family member b)
- ccm2 (CCM2 scaffold protein)
- cdh1 (cadherin 1, type 1, E-cadherin (epithelial))
- cdh10a (cadherin 10, type 2a (T2-cadherin))
- cdh11 (cadherin 11, type 2, OB-cadherin (osteoblast))
- cdh12a (cadherin 12a)
- cdh13 (cadherin 13, H-cadherin (heart))
- cdh15 (cadherin 15, type 1, M-cadherin (myotubule))
- cdh16 (cadherin 16, KSP-cadherin)
- cdh17 (cadherin 17, LI cadherin (liver-intestine))
- cdh18a (cadherin 18, type 2a)
- cdh18b (cadherin 18, type 2b)
- cdh19 (cadherin 19, type 2)
- cdh2 (cadherin 2, type 1, N-cadherin (neuronal))
- cdh26
- cdh27 (cadherin 27)
- cdh28 (cadherin 28)
- cdh31 (cadherin 31)
- cdh4 (cadherin 4, type 1, R-cadherin (retinal))
- cdh5 (cadherin 5)
- cdh6 (cadherin 6)
- cdh7a (cadherin 7a)
- cdh8 (cadherin 8)
- csk (C-terminal Src kinase)
- ctnnd1 (catenin delta 1)
- ctnnd2a (catenin delta 2a)
- ctnnd2b (catenin delta 2b)
- grhl1 (grainyhead like transcription factor 1)
- heg1 (heart development protein with EGF like domains 1)
- LOC100329245 (cadherin-7)
- muc13b (mucin 13b, cell surface associated)
- pkp1b (plakophilin 1b)
- pkp2 (plakophilin 2)
- pkp3a (plakophilin 3a)
- pkp3b (plakophilin 3b)
- pkp4 (plakophilin 4)
- popdc1 (popeye domain cAMP effector 1)
- prkci (protein kinase C, iota)
- si:ch211-198m17
- si:dkey-30c15

Gene set: cell-cell junction organization (GO:0045216)
